PMC7889883-41598 2021 83252 MOESM1 ESM.docx-17-ZBTB20 ZBTB20
Homo sapiens, Enrichr library Rummagene transcription factors

Study: PMC7889883
Set type: gene sets mined from supplementary tables of open-access papers
Resource: https://rummagene.com/

Genes (19):
- AUTS2 (activator of transcription and developmental regulator AUTS2)
- BCOR (BCL6 corepressor)
- CBX7 (chromobox 7)
- CD27 (CD27 molecule)
- CXCR3 (C-X-C motif chemokine receptor 3)
- DENND11 (DENN domain containing 11)
- IL21R (interleukin 21 receptor)
- IL2RB (interleukin 2 receptor subunit beta)
- NKAP (NFKB activating protein)
- PRR5L (proline rich 5 like)
- SEPTIN9 (septin 9)
- SPTBN1 (spectrin beta, non-erythrocytic 1)
- SQLE (squalene epoxidase)
- SRM (spermidine synthase)
- SSH1 (slingshot protein phosphatase 1)
- STING1 (stimulator of interferon response cGAMP interactor 1)
- TBC1D22A (TBC1 domain family member 22A)
- TBCD (tubulin folding cofactor D)
- TLE3 (TLE family member 3, transcriptional corepressor)
